# D-dopachrome decarboxylase activity

Organism: Canis lupus familiaris
Source: Gene Ontology annotations
Aspect: molecular function
Evidence codes: IEA electronic annotation

Catalysis of the reaction: D-dopachrome + H+ = 5,6-dihydroxyindole + CO2.

Genes annotated directly (1):
- DDT (D-dopachrome tautomerase): enables, IEA

Identifier: GO:0033981
Synonyms: dopachrome decarboxylase activity
Parent terms: is a carboxy-lyase activity
